increased protein level during vegetative growth
Schizosaccharomyces pombe, PomBase single-locus phenotype annotations

A cell phenotype in which the amount of protein measured in a cell is higher than normal when the cell is in the vegetative growth phase of the life cycle. Total protein or a specific protein may be affected.

Identifier: FYPO:0001327
Parent terms: is a increased protein level; is a altered protein level during vegetative growth
Child terms with annotated genes: increased nuclear protein level during vegetative growth (15); increased cytoplasmic protein level during vegetative growth (3); increased protein level during cellular response to hydrogen peroxide (3); increased protein level during cellular response to oxygen (2); increased protein level during cellular response to hypoxia (2); increased protein level during cellular response to zinc ion starvation (5); increased level of iron ion starvation-induced proteins (2); increased level of hydrogen peroxide-induced proteins during vegetative growth (1); increased level of heterochromatin-encoded proteins (3); increased protein level in autophagosome (1); increased level of ubiquitinated protein in cell during vegetative growth (12); increased protein level during cellular response to heat (7); increased level of histone H3 at centromere inner repeat (3); increased protein level in plasma membrane (2); increased protein level during cellular response to salt stress (1); increased protein level during mitotic G1 phase (3); increased protein level during mitosis (6); increased cellular protein aggregate level (12); increased protein level during cellular response to hydroxyurea (7); increased cellular HMW ubiquitin conjugate level (5); increased protein level during cellular response to methyl methanesulfonate (6); increased level of sumoylated protein in cell (5); increased cellular HMW SUMO conjugate level (6); increased protein level in chromatin (2); increased protein level during mitotic G2 phase (3); increased total protein level during vegetative growth (2); increased protein level at mitotic spindle (1); increased protein level during stress response to zinc ion (1); increased filamentous actin level (1); increased level of GTP-bound protein (1); increased level of histone H3 in cell (1); increased level of histone H4 in cell (1); increased protein level during cellular response to sulfur starvation (11)

Genes whose perturbation gives this phenotype (118):
- tel2 (TTT co-chaperone complex LRR repeat subunit Tel2): tel2-C307Y (amino_acid_mutation, Not assayed or wild type, Western blot assay) PMID:31332096
- cut9 (anaphase-promoting complex TPR lobe subcomplex subunit Cut9/Apc6): cut9-665 (amino_acid_mutation, Not assayed or wild type, Western blot assay) PMID:11058086
- ddb1 (protein Ddb1): ddb1delta (deletion, Western blot assay) PMID:16407242; ddb1delta (deletion, Western blot assay) PMID:38181050; ddb1delta (deletion, Western blot assay) PMID:24652833
- php4 (CCAAT-binding factor complex repressor Php4): php4delta (deletion, Western blot assay) PMID:38272226; php4-GATA-less (nucleotide_mutation, Ectopic, Western blot assay) PMID:19502236
- cgs1 (cAMP-dependent protein kinase regulatory subunit Cgs1): cgs1delta (deletion, Western blot assay) PMID:31030285
- mub1 (MYND-type zinc finger protein Mub1): mub1delta (deletion, Substance quantification) PMID:35924983; mub1delta (deletion, microscopy) PMID:35924983
- tor1 (TORC2 serine/threonine protein kinase Tor1): tor1delta (deletion, Western blot assay) PMID:19417002
- ync13 (Munc family exocytic/endocytic regulator Ync13): ync13delta (deletion, cell growth assay) PMID:30044717
- cdc10 (DNA-binding transcription factor, MBF transcription factor complex subunit Cdc10): cdc10-129 (amino_acid_mutation, Not assayed or wild type, microscopy) PMID:2534559
- yhb1 (nitric oxide dioxygenase): yhb1delta (deletion, Western blot assay) PMID:26645666
- sap49 (U2 snRNP-associated RNA-binding protein Sap49): sap49-A175V (amino_acid_mutation, Not assayed or wild type, Western blot assay) PMID:41501458
- rad25 (14-3-3 protein Rad25): rad25+ (wild_type, Overexpression, Western blot assay) PMID:9832516
- ubc11 (ubiquitin-conjugating enzyme E2-C Ubc11): ubc11+ (wild_type, Knockdown, microscopy) PMID:9154838; ubc11-P93L (amino_acid_mutation, Not assayed or wild type, Western blot assay) PMID:23442800
- cyr1 (adenylate cyclase): cyr1delta (deletion, reporter gene assay) PMID:8832415
- asp1 (inositol hexakisphosphate kinase/inositol pyrophosphate synthase): asp1+ (wild_type, Overexpression, Enzyme assay data) PMID:35536002; asp1(1-385)R285A (amino_acid_deletion_and_mutation, Overexpression, Enzyme assay data) PMID:35536002; asp1-H397A (amino_acid_mutation, Overexpression, Enzyme assay data) PMID:35536002; 5 more
- sty1 (mitogen-activated protein kinase Sty1): sty1delta (deletion, Western blot assay) PMID:32915139; sty1delta (deletion, Western blot assay) PMID:31477575; sty1-5CS (amino_acid_mutation, Not assayed or wild type, microscopy) PMID:37572670; 1 more
- cnp3 (centromere protein): cnp3+ (wild_type, Overexpression, microscopy) PMID:28974540
- hst4 (histone deacetylase, Sirtuin family, NAD-dependent Hst4): hst4-4SA (amino_acid_mutation, Not assayed or wild type, Western blot assay) PMID:34608864
- dnt1 (nucleolar protein Dnt1): dnt1delta (deletion, Western blot assay) PMID:24006256
- gaf1 (DNA-binding transcription factor, nutrient sensing, zf-GATA-type Gaf1): gaf1delta (deletion, reporter gene assay) PMID:22900017
- kin1 (MARK/PAR-1 kinase Kin1): kin1delta (deletion, Western blot assay) PMID:20624220
- rpt2 (proteasome regulatory particle base subunit RPT2): mts2-1 (unknown, Not assayed or wild type, Western blot assay) PMID:24741065; mts2-1 (unknown, Not assayed or wild type, Western blot assay) PMID:28841135; mts2-1 (unknown, Not assayed or wild type, Western blot assay) PMID:23209828; 2 more
- pyp1 (protein tyrosine phosphatase Pyp1): pyp1delta (deletion, Western blot assay) PMID:11751918
- cdc25 (protein tyrosine phosphatase Cdc25): cdc25-d1 (fusion_or_chimera, Not assayed or wild type, Western blot assay) PMID:10462529; cdc25-22 (amino_acid_mutation, Not assayed or wild type, microscopy) PMID:2534559
- nrd1 (RNA-binding protein Nrd1): nrd1+ (wild_type, Overexpression, Western blot assay) PMID:19279143
- cmk1 (calcium/calmodulin-dependent protein kinase Cmk1): cmk1-T192D (amino_acid_mutation, Not assayed or wild type, Western blot assay) PMID:25081204
- ubr1 (N-end-recognizing protein, UBR ubiquitin-protein ligase E3 Ubr1): ubr1delta (deletion, Western blot assay) PMID:28841135; ubr1delta (deletion, microscopy) PMID:28841135; ubr1delta (deletion, Substance quantification) PMID:35924983; 1 more
- snz1 (pyridoxal 5'-phosphate synthase (glutamine hydrolyzing)): snz1delta (deletion, Western blot assay) PMID:15701794
- rhp6 (ubiquitin-conjugating enzyme E2 2): rhp6delta (deletion, gel electrophoresis) PMID:12511578; sng1-1 (unknown, Not assayed or wild type, gel electrophoresis) PMID:12511578
- hht2 (histone H3 h3.2): hht2-K56R (amino_acid_mutation, Not assayed or wild type, Western blot assay) PMID:34608864
- mad1 (mitotic spindle checkpoint protein Mad1): mad1+ (wild_type, Overexpression, Western blot assay) PMID:24161933
- bqt3 (bouquet formation protein Bqt3): bqt3delta (deletion, microscopy) PMID:37694715; bqt3delta (deletion, Western blot assay) PMID:37694715
- pop1 (cullin 1 adaptor protein Pop1): pop1-N303 (partial_amino_acid_deletion, Not assayed or wild type, Western blot assay) PMID:10209119; pop1delta (deletion, Western blot assay) PMID:10209119; pop1delta (deletion, Western blot assay) PMID:9472077; 2 more
- slx8 (SUMO-targeted ubiquitin-protein ligase E3 Slx8): slx8-29 (unknown, Not assayed or wild type, Western blot assay) PMID:26221037
- csk1 (cyclin-dependent kinase-activating kinase Csk1): csk1delta (deletion, Western blot assay) PMID:16428435
- atf1 (Atf-CREB family transcription factor Atf1): atf1+ (wild_type, Overexpression, Western blot assay) PMID:24728197
- apc15 (anaphase-promoting complex platform subcomplex scaffold subunit Apc15): apc15delta (deletion, Western blot assay) PMID:28366744
- mrc1 (claspin): mrc1-SSAA (amino_acid_mutation, Not assayed or wild type, Western blot assay) PMID:19422421
- hcs1 (3-hydroxy-3-methylglutaryl-CoA synthase): hcs1+ (wild_type, Overexpression, Western blot assay) PMID:8896278
- rho1 (Rho family GTPase Rho1): rho1+ (wild_type, Overexpression, Western blot assay) PMID:10504305
- alm1 (nucleoporin Alm1): alm1delta (deletion, microscopy) PMID:28974540
- pop2 (F-box/WD repeat protein Pop2): pop2-N241 (partial_amino_acid_deletion, Not assayed or wild type, Western blot assay) PMID:10209119; pop2delta (deletion, Western blot assay) PMID:10209119; pop2delta (deletion, Western blot assay) PMID:9990507
- cta4 (P-type calcium transport ATPase Cta4): cta4delta (deletion, Other) PMID:22132152
- pkd2 (plasma membrane TRP-like calcium ion channel Pkd2): pkd2+ (wild_type, Knockdown, cell growth assay) PMID:15537393
- rpn12 (proteasome regulatory particle lid subunit RPN12): mts3-1 (unknown, Not assayed or wild type, western blot used in manual assertion) PMID:16252005; mts3-1 (unknown, Not assayed or wild type, Western blot assay) PMID:23209828; mts3-1 (unknown, Not assayed or wild type, Western blot assay) PMID:22451489; 7 more
- ppa2 (serine/threonine protein phosphatase PP2A catalytic subunit Ppa2): ppa2delta (deletion, Western blot assay) PMID:8389306
- cut7 (kinesin-5 family plus-end directed microtubule motor, bimC subfamily Cut7): cut7-446 (amino_acid_mutation, Not assayed or wild type, Western blot assay) PMID:11058086
- srk1 (MAPK-activated protein kinase Srk1): srk1+ (wild_type, Overexpression, cell growth assay) PMID:15629716
- mbx1 (DNA-binding transcription factor, MADS-box Mbx1): mbx1delta (deletion, Western blot assay) PMID:16317047
- nrm1 (protein nrm1): nrm1delta (deletion, microscopy) PMID:25533348
- crm1 (karyopherin/importin beta family nuclear export signal receptor Crm1): crm1-809 (amino_acid_mutation, Not assayed or wild type, gel electrophoresis) PMID:2647765; crm1-809 (amino_acid_mutation, Not assayed or wild type, gel electrophoresis) PMID:12376568; crm1-809 (amino_acid_mutation, Western blot assay) PMID:8119981; 2 more
- raf2 (CLRC ubiquitin ligase complex subunit Raf2): raf2delta (deletion, Western blot assay) PMID:38181050
- ubc7 (ubiquitin-conjugating enzyme Ubc7): ubc7delta (deletion, Western blot assay) PMID:37694715
- yta12 (m-AAA protease Yta12): yta12delta (deletion, Western blot assay) PMID:20621843
- pap1 (DNA-binding transcription factor, oxidative stress-responsive Pap1/Caf3): pap1+ (wild_type, Overexpression, reporter gene assay) PMID:12018855; pap1+ (wild_type, Overexpression, reporter gene assay) PMID:12521308; pap1+ (wild_type, Overexpression, reporter gene assay) PMID:12243351; 4 more
- ufd2 (ubiquitin-protein ligase E4): ufd2delta (deletion, microscopy) PMID:35320724
- ufd1 (Hrd1 ubiquitin ligase complex subunit Ufd1): ufd1-1 (amino_acid_mutation, Not assayed or wild type, microscopy) PMID:35320724
- pka1 (cAMP-dependent protein kinase catalytic subunit Pka1): pka1delta (deletion, Western blot assay) PMID:31030285; pka1delta (deletion, Western blot assay) PMID:20075862; pka1delta (deletion, Western blot assay) PMID:41984257; 4 more
- hhp2 (serine/threonine protein kinase (CK1 family) Hhp2): hhp2-K41N (amino_acid_mutation, Not assayed or wild type, Western blot assay) PMID:24327658
- hsk1 (Dbf4(Dfp1)-dependent protein kinase Hsk1): hsk1-89 (amino_acid_mutation, Not assayed or wild type, Western blot assay) PMID:19422421
- zfs1 (zinc finger protein): zfs1delta (deletion, Western blot assay) PMID:29084823; zfs1delta (deletion, quantitative PCR) PMID:29084823
- rad24 (14-3-3 protein Rad24): rad24+ (wild_type, Overexpression, Western blot assay) PMID:9832516
- cdr2 (serine/threonine protein kinase Cdr2): cdr2delta (deletion, Western blot assay) PMID:20974849
- byr2 (MAP kinase kinase kinase Byr2): byr2-deltaN(1-339) (partial_amino_acid_deletion, Overexpression, Western blot assay) PMID:15713656
- clr4 (histone lysine H3-K9 methyltransferase (Suv39) Clr4): clr4delta (deletion, Western blot assay) PMID:38181050
- rpn11 (proteasome regulatory particle lid subunit RPN11): rpn11+ (wild_type, Overexpression, Western blot assay) PMID:7769002; mts5-1 (unknown, Not assayed or wild type, Western blot assay) PMID:23209828
- cdc22 (ribonucleoside reductase large subunit Cdc22): cdc22-M45 (unknown, Not assayed or wild type, Western blot assay) PMID:8657126
- hem13 (coproporphyrinogen III oxidase): hem13-1 (amino_acid_mutation, Overexpression, Western blot assay) PMID:28377506
- cdc48 (AAA family ATPase CDC48): cdc48-P251L,A544T (amino_acid_mutation, Not assayed or wild type, Western blot assay) PMID:37694715
- erh1 (protein erh1): erh1delta (deletion, Western blot assay) PMID:29424342
- cut4 (anaphase-promoting complex platform subcomplex scaffold subunit Apc1): cut4-553 (unknown, Not assayed or wild type, Western blot assay) PMID:11058086
- ubc6 (ubiquitin conjugating enzyme Ubc6): ubc6delta (deletion, Western blot assay) PMID:37694715
- chk1 (protein kinase Chk1): chk1+ (wild_type, Overexpression, Western blot assay) PMID:9832516
- mip1 (WD repeat-containing protein): mip1-310 (unknown, Not assayed or wild type, Western blot assay) PMID:24741065; mip1-310 (unknown, Not assayed or wild type, Western blot assay) PMID:19417002; mip1-ts38 (unknown, Not assayed or wild type, Western blot assay) PMID:24741065
- rga6 (Rho-type GTPase-activating protein Rga6): rga6delta (deletion, Western blot assay) PMID:26960792
- int6 (translation initiation factor): int6+ (wild_type, Overexpression, Western blot assay) PMID:11071922
- rum1 (CDK inhibitor Rum1): rum1+ (wild_type, Overexpression, Western blot assay) PMID:8598285
- knk1 (AAA family ATPase): knk1-C (partial_amino_acid_deletion, Not assayed or wild type, Other) PMID:25422470
- fin1 (NIMA-like serine/threonine protein kinase Fin1): fin1-KD (other, Not assayed or wild type, microscopy) PMID:22684255; fin1-deltaC-term-PEST (partial_amino_acid_deletion, Not assayed or wild type, Western blot assay) PMID:9490640
- rik1 (CLRC ubiquitin ligase complex WD repeat protein Rik1): rik1delta (deletion, Western blot assay) PMID:38181050
- ace2 (DNA-binding transcription factor Ace2): ace2+ (wild_type, Overexpression, Western blot assay) PMID:16291723; ace2+ (wild_type, Overexpression, Western blot assay) PMID:15689498; ace2+ (wild_type, Overexpression, Western blot assay) PMID:16317047
- snR107: snR107-ASE2mut (nucleotide_mutation, Not assayed or wild type, Western blot assay) PMID:40185772; snR107-kloopmut (nucleotide_mutation, Not assayed or wild type, Western blot assay) PMID:40185772; snR107delta (deletion, Western blot assay) PMID:40185772
- dis2 (type 1 serine/threonine-protein phosphatase catalytic subunit Dis2): dis2delta (deletion, microscopy) PMID:17895368; dis2-T316A (amino_acid_mutation, Not assayed or wild type, Enzyme assay data) PMID:25487150
- nuc2 (anaphase-promoting complex TPR lobe subcomplex subunit Apc3): nuc2-663 (amino_acid_mutation, Not assayed or wild type, Western blot assay) PMID:11058086
- wdr70 (WD repeat-containing protein): wdr70delta (deletion, Western blot assay) PMID:27098497
- sir2 (histone deacetylase, Sirtuin family, NAD-dependent Sir2): sir2delta (deletion, Western blot assay) PMID:23091701
- spd2 (ribonucleotide reductase (RNR) inhibitor family): spd2delta (deletion, Western blot assay) PMID:24652833
- fkh2 (DNA-binding forkhead transcription factor Fkh2): fkh2delta (deletion, Western blot assay) PMID:16317047
- atb2 (tubulin alpha 2): atb2delta (deletion, gel electrophoresis) PMID:3785193
- raf1 (CLRC ubiquitin ligase complex WD repeat subunit Raf1/Dos1): raf1delta (deletion, Western blot assay) PMID:38181050
- ggt1 (gamma-glutamyltranspeptidase Ggt1): ggt1--421--754 (partial_nucleotide_deletion, Not assayed or wild type, reporter gene assay) PMID:15765057
- mamRNA: mamRNA-introndelta (partial_nucleotide_deletion, Not assayed or wild type, Western blot assay) PMID:40185772; mamRNAdelta (deletion, Western blot assay) PMID:33536434; mamRNA-BP+3'SSmut (nucleotide_mutation, Overexpression, Western blot assay) PMID:40185772; 3 more
- gsf1 (protein gsf1): gsf1+ (wild_type, Overexpression, microscopy) PMID:23236291
- cut8 (nuclear proteasome tethering factor Cut8): cut8-563 (amino_acid_mutation, Not assayed or wild type, microscopy) PMID:28974540; cut8-563 (amino_acid_mutation, Not assayed or wild type, Western blot assay) PMID:37694715
- cut1 (separase): cut1+ (wild_type, Overexpression, Western blot assay) PMID:9635190
- skp1 (SCF ubiquitin ligase complex subunit Skp1): skp1-A4 (unknown, Not assayed or wild type, microscopy) PMID:22684255; skp1-A7 (amino_acid_mutation, Not assayed or wild type, reporter gene assay) PMID:24006256; skp1+ (wild_type, Knockdown, western blot used in manual assertion) PMID:16252005
- sep1 (DNA-binding forkhead transcription factor Sep1): sep1+ (wild_type, Overexpression, Western blot assay) PMID:16317047
- gad8 (serine/threonine protein kinase (AGC family) Gad8): gad8delta (deletion, Western blot assay) PMID:19417002
- any1 (arrestin-related substrate adaptor Any1): any1delta (deletion, Western blot assay) PMID:24876389
- pib1 (ubiquitin-protein ligase E/phosphatidylinositol(3)-phosphate binding protein): pib1delta (deletion, Western blot assay) PMID:28765280
- cul4 (CLRC complex subunit, cullin 4): cul4-1 (fusion_or_chimera, Not assayed or wild type, Western blot assay) PMID:38181050; cul4delta (deletion, western blot used in manual assertion) PMID:16252005
- mts4 (proteasome regulatory particle base subunit RPN1): mts4-1 (unknown, Not assayed or wild type, microscopy) PMID:28974540; mts4-1 (unknown, Not assayed or wild type, Western blot assay) PMID:22173095; mts4-1 (unknown, Not assayed or wild type, Western blot assay) PMID:23209828
- ubc13 (ubiquitin-conjugating enzyme Ubc13): ubc13delta (deletion, Western blot assay) PMID:36088506
- cdt1 (DNA replication licensing factor Cdt1): cdt1+ (wild_type, Overexpression, Western blot assay) PMID:11532929
- mtf1 (RNA polymerase-specificity factor Mtf1): mtf1+ (wild_type, Overexpression, Western blot assay) PMID:21138961
- rgf1 (RhoGEF family guanine nucleotide exchange factor Rgf1): rgf1+ (wild_type, Overexpression, Substance quantification) PMID:16421249
- rga4 (Rho-type GTPase-activating protein Rga4): rga4delta (deletion, Western blot assay) PMID:20164182
- hsf1 (DNA-binding transcription factor Hsf1): hsf1+ (wild_type, Overexpression, microscopy) PMID:24146635
- tor2 (TORC1 serine/threonine protein kinase Tor2): tor2-51 (unknown, Not assayed or wild type, cell growth assay) PMID:27191590; tor2-13 (amino_acid_mutation, Not assayed or wild type, Western blot assay) PMID:33138913
- slp1 (ubiquitin ligase Slp1): slp1-362 (partial_amino_acid_deletion, Not assayed or wild type, Western blot assay) PMID:11058086
- dus3 (tRNA dihydrouridine synthase Dus3): dus3delta (deletion, Western blot assay) PMID:34798057
- mot2 (CCR4-Not complex subunit Mot2): mot2-C37A (amino_acid_mutation, Overexpression, Western blot assay) PMID:28841135; mot2-C57A (amino_acid_mutation, Overexpression, Western blot assay) PMID:28841135; mot2delta (deletion, Western blot assay) PMID:28841135; 3 more
- csn1 (COP9/signalosome complex subunit Csn1): csn1delta (deletion, western blot used in manual assertion) PMID:16252005
- mmi1 (YTH family RNA-binding protein Mmi1): mmi1delta (deletion, Western blot assay) PMID:28841135; mmi1-ts3 (unknown, Not assayed or wild type, Western blot assay) PMID:29424342; TAP-Mmi1-delta(1-65) (fusion_or_chimera, Not assayed or wild type, Western blot assay) PMID:28841135
- lkh1 (dual-specificity): lkh1delta (deletion, Other) PMID:23956636
- ksg1 (serine/threonine protein kinase Ksg1): ksg1-as (amino_acid_mutation, Not assayed or wild type, Other) PMID:39476757
- cpc2 (40S ribosomal protein RACK1): cpc2delta (deletion, Western blot assay) PMID:20974849
- upf1 (ATP-dependent RNA helicase Upf1): upf1delta (deletion, Western blot assay) PMID:41501458

Further genes annotated to more specific terms (79):
- adh1AS (ncRNA)
- alp7 (kinetochore-associated protein Alp7)
- asf1 (histone H3-H4 chaperone Asf1)
- atg101 (protein Atg101)
- atg11 (autophagy associated protein kinase regulator Atg11)
- atg13 (autophagy-associated protein kinase regulatory subunit Atg13)
- atg14 (protein Atg14)
- atg17 (autophagy-associated protein kinase activator Atg17)
- atg1803 (WD repeat-containing protein Atg1803)
- atg5 (autophagy-associated protein Atg5)
- atg7 (activating enzyme Atg7p)
- atg9 (autophagy-associated protein Atg9)
- caf1 (CCR4-NOT core DEDD family RNase subunit Caf1)
- ccr4 (CCR4-Not complex subunit Ccr4)
- cdc13 (G2/M B-type cyclin Cdc13)
- cdc18 (MCM loader)
- cds1 (replication checkpoint kinase cds1)
- cdt2 (WD repeat protein Cdt2)
- ctr4 (Cu(2+) transporter complex subunit Ctr4)
- dcr1 (dicer)
- dss1 (proteasome regulatory particle lid subunit Dss1)
- end4 (clathrin adaptor End4)
- fal1 (ATP-dependent RNA helicase)
- fft3 (protein Fft3)
- fxn1 (frataxin)
- gcs1 (glutamate-cysteine ligase Gcs1)
- hba1 (Ran GTPase-binding protein Hba1)
- hsp104 (heat shock protein Hsp104)
- loz1 (zf-C2H2 type transcription factor)
- mas5 (DNAJ domain-containing protein Mas5)
- mes1 (protein Mes1)
- mob1 (Sid2-Mob1 kinase complex regulatory subunit Mob1)
- nas6 (gankyrin)
- nem1 (Nem1-Spo7 phosphatase complex catalytic subunit Nem1)
- nhe1 (plasma membrane/prospore membrane sodium ion/proton antiporter Nhe1/Sod2)
- ofd1 (2-oxoglutarate and Fe(2+) dioxygenase domain-containing protein 1)
- pab1 (serine/threonine protein phosphatase PP2A regulatory subunit B-55 Pab1)
- pcn1 (DNA polymerase delta processivity factor)
- pfd1 (prefoldin subunit 1)
- pfd2 (prefoldin subunit 2)
- pfd3 (prefoldin subunit Pfd3)
- pfd4 (prefoldin subunit 4)
- pfd5 (prefoldin subunit 5)
- pfd6 (prefoldin subunit 6)
- pim1 (RCC1 family Ran GEF)
- plb1 (lysophospholipase 1)
- pli1 (SUMO E3 ligase Pli1)
- pmt3 (small ubiquitin-like modifier pmt3)
- ppr2 (PPR repeat-containing protein Ppr2)
- pub1 (HECT-type ubiquitin-protein ligase E3 Pub1)
- rad60 (DNA repair protein, SUMO-related Rad60)
- rfc1 (DNA replication factor C complex subunit Rfc1)
- rgf2 (RhoGEF for Rho1 Rgf2)
- rpn10 (proteasome regulatory particle base subunit RPN10)
- scm3 (CENP-A histone chaperone Scm3)
- set1 (histone H3-K4 methyltransferase Set1)
- sid2 (serine/threonine protein kinase (NDR family) Sid2)
- sla1 (La-motif domain-containing protein)
- smn1 (SMN complex subunit Smn1/Gem1)
- sod1 (superoxide dismutase Sod1)
- spk1 (MAP kinase Spk1)
- SPOM_SPAC1071.09C (putative DNAJC9 family protein)
- SPOM_SPCC417.09C (transcription factor)
- sre1 (transcription factor Sre1)
- srw1 (substrate-specific mitotic G1 APC coactivator Srw1/Ste9)
- ssa1 (heat shock protein Ssa1)
- ssa2 (heat shock protein Ssa2)
- swi6 (heterochromatin (HP1) family chromodomain protein Swi6)
- tpx1 (thioredoxin peroxidase Tpx1)
- trx1 (thioredoxin Trx1)
- ubc4 (ubiquitin-conjugating enzyme Ubc4)
- ubp12 (CSN-associated deubiquitinating enzyme Ubp12)
- ubp15 (ubiquitin hydrolase Ubp15)
- ubp16 (ubiquitin hydrolase Ubp16)
- ubp2 (ubiquitin hydrolase Ubp2)
- ulp2 (SUMO deconjugating cysteine peptidase Ulp2)
- ump1 (proteasome maturation factor Ump1)
- wis1 (mitogen-activated protein kinase kinase Wis1)
- zhf1 (ER zinc importer, CDF family, Zhf1)
